EIF2B3 (Homo sapiens): relations recorded in MSigDB transcription factor motif sets

EIF2B3 has its expression controlled by AR; CBFA2T2; CBFA2T3; MYOD1; NRF1; POU1F1; RUNX1; TFDP1.